Organism: Homo sapiens
Source: Enrichr library DisGeNET
Set type: genes associated with a disease
Resource: https://www.disgenet.org

Genes (113):
NME1, CXCL8, GGT2P, F3, BCL2, FH, FERMT2, BRCA1, SOCS3, CCND1, FASN, USP18, SP3, STAT3, DMD, HSP90AA1, MIR200C, PIK3CA, HHAT, VIM, TSPAN31, BGN, TP63, ZEB1, CCK,
HTC2, GGT1, SMARCB1, PRUNE2, RFTN1, GLI1, PIK3CD, RASSF1, PRUNE1, ROR2, IGF1, CRIPTO, CSF3, MIR93, KRAS, ZEB2, PIK3CB, PPP1R12A, ARL4C, ERCC5, LMOD1, SLC29A1, MYOCD, FBLIM1, MED12,
GADD45B, MIR221, ABCB1, AMHR2, DAP, RB1, MYC, DES, KIT, CDKN2A, ELN, DCC, FUS, LATS1, IGF2, AKT1, PTEN, NTRK1, PTGS2, GAS6, RRAS2, GRN, VEGFA, CDH1, CSF1,
PIK3CG, AXL, RICTOR, IRS2, SERPINE1, TYRO3, CD163, MDM2, PLAG1, MMP2, GGTLC5P, DDIT3, ITGA7, FERMT3, GGTLC3, CETN1, ESR1, CD68, CDH2, TBC1D9, CALD1, SNAI2, WT1, APEX1, JAK1,
OBSCN, GGTLC4P, BCL6, SRC, FGF2, HMGA2, CR2, ATRX, TP53, CDK4, VCAN, HMGA1, PCP4

Gene set: leiomyosarcoma
